Organism: Homo sapiens
Source: DSigDB
Evidence: PubChem bioassay activity

Targets (6):
- EHMT2 (euchromatic histone lysine methyltransferase 2): Potency 12.5893 uM
- KAT2A (lysine acetyltransferase 2A): Potency 11.2202 uM
- MAPT (microtubule associated protein tau): Potency 2.8184 uM
- POLK (DNA polymerase kappa): Potency 0.2993 uM; Potency 0.631 uM
- SMN2 (survival of motor neuron 2, centromeric): Potency 3.9811 uM
- STK33 (serine/threonine kinase 33)

Compound: Hoechst 33342
